# GOBP_LONG_TERM_MEMORY

Organism: Homo sapiens
Source: MSigDB 2026.2.Hs, GO biological process

long-term memory

Members (28):
- ACSS2 (acyl-CoA synthetase short chain family member 2)
- APOE (apolipoprotein E)
- ARC (activity regulated cytoskeleton associated protein)
- CALB1 (calbindin 1)
- CAMK2N1 (calcium/calmodulin dependent protein kinase II inhibitor 1)
- CAMK4 (calcium/calmodulin dependent protein kinase IV)
- CPEB3 (cytoplasmic polyadenylation element binding protein 3)
- DRD2 (dopamine receptor D2)
- EGR1 (early growth response 1)
- EIF2AK4 (eukaryotic translation initiation factor 2 alpha kinase 4)
- GRIA1 (glutamate ionotropic receptor AMPA type subunit 1)
- KAT2A (lysine acetyltransferase 2A)
- LCN2 (lipocalin 2)
- LDLR (low density lipoprotein receptor)
- LRRN4 (leucine rich repeat neuronal 4)
- NFATC4 (nuclear factor of activated T cells 4)
- NPAS4 (neuronal PAS domain protein 4)
- NTF4 (neurotrophin 4)
- PJA2 (praja ring finger ubiquitin ligase 2)
- PRNP (prion protein (Kanno blood group))
- RASGRF1 (Ras protein specific guanine nucleotide releasing factor 1)
- RELN (reelin)
- RGS14 (regulator of G protein signaling 14)
- SHANK1 (SH3 and multiple ankyrin repeat domains 1)
- SLC2A4 (solute carrier family 2 member 4)
- SRF (serum response factor)
- TAC1 (tachykinin precursor 1)
- TACR1 (tachykinin receptor 1)

Exact source: GO:0007616
